Organism: Dictyostelium discoideum
Source: Gene Ontology annotations
Aspect: biological process
Evidence codes: IBA biological aspect of ancestor

Genes annotated directly (1):
- DDB_G0292106 (hypothetical protein): involved in, IBA

GO term: endosome to melanosome transport
The directed movement of substances from endosomes to the melanosome, a specialised lysosome-related organelle.
Identifier: GO:0035646
Parent terms: is a endosome to pigment granule transport
